GO term: S-(hydroxymethyl)glutathione dehydrogenase [NAD(P)+] activity
Species: Canis lupus familiaris
Database: Gene Ontology annotations
Description: Catalysis of the reaction: S-(hydroxymethyl)glutathione + NAD(P)+ = S-formylglutathione + NAD(P)H + H+.
Identifier: GO:0051903
Parent terms: is a oxidoreductase activity, acting on the CH-OH group of donors, NAD or NADP as acceptor
Aspect: molecular function
Evidence codes: IBA biological aspect of ancestor; IEA electronic annotation

Genes annotated directly (5):
- ADH5 (alcohol dehydrogenase 5 (class III), chi polypeptide): enables, IEA; IBA
- A0A8I3RVG4: enables, IEA
- A0A8I3PNC6: enables, IEA
- ADH4 (alcohol dehydrogenase 4 (class II), pi polypeptide): enables, IBA; IEA
- A0A8I3PX46: enables, IEA
